Organism: Rattus norvegicus
Source: Alliance of Genome Resources disease annotations
Evidence codes: IEA electronic annotation

Associated genes (1):
- Kit (KIT proto-oncogene receptor tyrosine kinase): marker via orthology, IEA based on KIT (Hsa)

Disease: oxyphilic adenoma
A usually benign glandular tumor composed of oxyphil cells, large cells with small irregular nuclei and dense acidophilic granules due to the presence of abundant MITOCHONDRIA. Oxyphil cells, also known as oncocytes, are found in oncocytomas of the kidney, salivary glands, and endocrine glands. In the thyroid gland, oxyphil cells are known as Hurthle cells and Askanazy cells.
Identifier: DOID:5389
Synonyms: follicular adenoma, oxyphilic cell; Huerthle cell tumor; Hurthle Cell Tumor; oncocytoma
Parent terms: is a endocrine organ benign neoplasm; is a adenoma
